microRNA set: regulation of fertilization (GO:0080154)
Species: Homo sapiens
Database: miEAA, GO Annotations indirect mature

microRNAs (41):
hsa-miR-616-5p hsa-miR-4728-5p hsa-miR-502-3p hsa-miR-371b-5p hsa-miR-887-5p hsa-miR-30c-5p hsa-miR-371a-5p hsa-miR-450a-1-3p hsa-miR-6780a-5p hsa-miR-423-5p hsa-let-7b-5p hsa-miR-373-5p hsa-miR-3689a-3p hsa-miR-30c-1-3p hsa-miR-5004-5p hsa-miR-3122 hsa-miR-6788-5p hsa-miR-149-3p hsa-miR-7154-3p hsa-miR-6799-5p hsa-miR-6779-5p hsa-miR-6883-5p hsa-miR-4325 hsa-miR-223-5p hsa-miR-511-3p
hsa-miR-297 hsa-miR-6867-5p hsa-miR-567 hsa-miR-30b-3p hsa-miR-1273h-5p hsa-miR-501-3p hsa-miR-6785-5p hsa-miR-105-5p hsa-miR-3689c hsa-miR-7106-5p hsa-miR-3689b-3p hsa-miR-3913-5p hsa-miR-30c-2-3p hsa-miR-372-5p hsa-miR-6513-5p hsa-miR-7853-5p
